Organism: Homo sapiens
Source: Harmonizome dataset COSMIC Cell Line Gene Mutation Profiles
Set type: cell line
Association: gene-cell line associations by mutation of gene in cell line
Measurement: gene mutation by data aggregation

Genes (1232):
AADACL4, AASS, ABCA1, ABCA13, ABCA2, ABCB1, ABCB11, ABCB7, ABCC3, ABCG1, ABHD16A, ABI3, ABR, ACACA, ACRBP, ACSM1, ACTA2, ACTG1, ACTR3, ADAM32, ADAMTS3, ADAMTSL1, ADAMTSL2, ADAMTSL3, ADAR,
ADAT1, ADCK5, ADCY3, ADGRF5, ADGRG1, ADGRG3, ADGRG4, ADGRG6, ADGRL1, ADGRL2, ADGRV1, ADIPOR1, AFAP1, AGO1, AHCY, AHNAK2, ALDH1A3, ALKBH1, ALKBH2, ALKBH6, ALKBH7, ALPK1, ALPK3, ALS2CL, ALX4,
AMOTL1, AMPD2, AMY1C, ANGEL2, ANK3, ANKEF1, ANKHD1, ANKHD1-EIF4EBP3, ANKRD13B, ANKRD31, ANKRD36C, ANKRD6, ANKS1B, AP5M1, APBB1, APLP2, APOA5, APOBEC3D, APOBR, AQP6, AR, ARHGAP12, ARHGAP17, ARHGAP19, ARHGAP42,
ARHGEF1, ARHGEF11, ARHGEF4, ARID1B, ARID5B, ARSG, ATAD3C, ATG16L2, ATP1A2, ATP2A3, ATP2B3, ATP5F1A, ATP6V1B1, ATP8B1, ATP8B3, ATR, ATRX, ATXN7L1, AURKAIP1, AVPR1B, BABAM2, BAIAP2, BAP1, BCAP29, BCL6B,
BCORL1, BDKRB2, BDP1, BLTP1, BLTP2, BPTF, BRCA2, BRD1, BRD10, BRD4, BRD8, BRS3, BSN, BTAF1, BTBD10, C1QTNF6, CA2, CA9, CABLES2, CACNA1A, CACNA1G, CACNG7, CAD, CAMK1, CAND2,
CAPN13, CAPRIN2, CASP9, CAST, CATSPERB, CATSPERT, CC2D2A, CCBE1, CCDC106, CCDC110, CCDC120, CCDC144A, CCDC175, CCDC40, CCDC57, CCDC80, CCDC87, CCNB3, CD14, CD276, CD44, CDC14B, CDH16, CDHR5, CDK13,
CDK15, CEACAM1, CEBPZ, CELA1, CELF4, CELSR2, CELSR3, CENPC, CENPE, CEP131, CEP135, CEP162, CEP76, CEP95, CERK, CERS6, CFAP263, CFAP65, CFL2, CHCHD6, CHD4, CHD5, CHEK2, CHRNA5, CHRND,
CHST12, CIBAR1, CILP, CILP2, CKLF, CLASRP, CLEC11A, CLINT1, CLIP4, CLN5, CLPB, CLSPN, CLTC, CLUH, CMTR1, CNBD1, CNGA2, CNKSR1, CNP, CNTF, CNTLN, CNTN5, CNTRL, COL12A1, COL17A1,
COL19A1, COL20A1, COL22A1, COL28A1, COL5A3, COL6A2, COL6A3, COL7A1, COPA, COPB1, CPA2, CPD, CPT1A, CRACD, CRAT, CREB3L3, CREB5, CRISP3, CRYAA, CSGALNACT2, CSMD1, CTAGE9, CTC1, CTCF, CTNNA1,
CUEDC1, CUL7, CUTA, CUX2, CWC22, CWC27, CYFIP1, CYP2A13, CYP39A1, CYRIB, DAAM2, DAB2IP, DAPK1, DAW1, DAZAP1, DCAF4, DCBLD1, DCDC1, DCHS1, DCK, DCLK1, DCSTAMP, DCUN1D3, DDO, DDX18,
DDX19B, DDX3X, DDX42, DEDD2, DENND4C, DENND5A, DEPDC5, DGCR8, DGKA, DGKB, DGKG, DGKH, DHCR7, DHTKD1, DHX29, DHX34, DICER1, DIP2A, DISP3, DLC1, DLK1, DLK2, DMGDH, DMP1, DNAH1,
DNAH11, DNAH17, DNAH6, DNAH7, DNAH8, DNAJA2, DNAJC10, DNER, DNTT, DNTTIP2, DOCK10, DOCK11, DOCK3, DOK1, DOK4, DOT1L, DPP9, DRD3, DSCAML1, DST, DTNA, DUOX1, DUSP16, DUSP22, DUSP5,
DYNC1LI1, DYNC2H1, DYNLRB2, EBF4, EBNA1BP2, ECHS1, ECT2L, EEF1AKMT1, EFL1, EFNB3, EGLN2, EGLN3, EID1, EIF2A, EIF4G3, EIPR1, ELAVL2, ELF4, ELL3, ELMO3, ELOA3BP, EMILIN3, EML3, EN2, ENGASE,
ENPP3, ENTPD7, EP300, EPB41L1, EPB41L4A, EPCAM, EPG5, EPHA1, EPS8L3, ERBB3, ERGIC1, ESS2, ETNPPL, ETV3, EVC2, EXOC4, EXOSC1, EXT1, EYA2, FAM110B, FAM124A, FAM151A, FAM234B, FAM53C, FAM81A,
FANCF, FAP, FARSA, FASN, FASTKD2, FAT1, FAT3, FBH1, FBLN1, FBN2, FBN3, FBXO34, FBXO46, FCGR1A, FCGR2A, FCRLA, FEZ1, FFAR3, FGF17, FGFR2, FHAD1, FHIP1A, FHIP2A, FHIP2B, FHOD1,
FITM2, FIZ1, FKBP10, FLT4, FN1, FNBP1, FNDC4, FNDC7, FNDC9, FOCAD, FOLH1B, FOXN4, FOXP4, FPGS, FRYL, FSD1L, FST, FUT8, FZD5, GABRA6, GALNT16, GALNT17, GALNT3, GALNT6, GART,
GAS6, GAST, GBA1, GCM2, GCNT7, GFRAL, GGA2, GIMAP6, GIN1, GLB1L2, GLG1, GLOD4, GOLGA4, GOLGB1, GOLM2, GOSR2, GPAT2, GPHN, GPHRA, GPKOW, GPR162, GPR55, GPR6, GPRC5C, GPS2,
GPX2, GRID1, GRIK4, GRIN2A, GRIN2B, GRM1, GRTP1, GSE1, GSTA2, GTF2H2C, GTF3C1, H2BC12, H2BC17, H3C1, HCAR3, HDAC9, HEATR5A, HEATR5B, HERC1, HFE, HFM1, HIVEP1, HJURP, HLA-B, HLA-C,
HLCS, HNRNPH2, HSF2BP, HSP90AA1, HSPG2, HTR4, HTT, HUS1B, HUWE1, HYDIN, ICAM4, IFI44L, IFNAR2, IFNG, IFNGR1, IFT122, IFT25, IGF1R, IGSF10, IGSF21, IKZF1, IKZF2, IL16, IL17D, IL31,
IL36RN, IL38, ILDR1, IMPDH1, IMPG1, INO80, INPP5A, INPPL1, INSM2, INSR, INTS1, IPO13, IPO7, IRAK2, IRF5, IRGC, IRX1, IRX4, ISLR, ISY1, ITGA3, ITGAE, ITGAL, ITGB1, ITIH2,
ITIH5, ITPR2, ITPR3, IVD, JAK1, JMJD1C, JMJD7-PLA2G4B, JMY, KASH5, KCND2, KCNJ10, KCNT1, KCTD20, KCTD8, KDM6A, KDM6B, KIAA0408, KIAA0930, KIAA1210, KIDINS220, KIF13A, KIF14, KIF17, KIF1A, KIF20B,
KIFC2, KIRREL3, KLHDC4, KLHL17, KLHL3, KLHL41, KLHL42, KLHL7, KMT2D, KMT5B, KNG1, KPNA4, KREMEN1, KRT27, KRT9, KRTAP29-1, L3MBTL4, LAMA1, LAMA2, LAMA3, LAMA5, LAMB1, LAMC2, LARP1B, LCA5L,
LCK, LCT, LEKR1, LETM1, LGALS13, LIFR, LILRB1, LIN9, LINC00544, LNX1, LOXHD1, LPAR1, LPO, LPP, LRIG2, LRP1, LRP1B, LRP2, LRP8, LRRC31, LRRC56, LRRFIP2, LRRK1, LRRN2, LRRTM1,
LSP1, LTBP4, LYST, MACROD2, MAD2L1BP, MAGEC3, MAGEE1, MAGI2, MAN2B2, MAP2, MAP3K1, MAP3K10, MAP3K9, MAP4K1, MAS1L, MAST2, MAST3, MAZ, MB21D2, MBD3L2, MBD4, MBD6, MCF2L, MCF2L2, MCM3,
MDM2, MECR, MED12, MED14, MEOX1, MGAT2, MICAL1, MINK1, MKI67, MKNK2, MKRN2, MMP28, MMS22L, MOB3A, MOGAT2, MON2, MORC2, MOV10, MRAP, MRGPRF, MRM1, MROH2A, MROH2B, MSH6, MSLN,
MST1R, MTMR12, MTOR, MTSS1, MUC16, MUC17, MUC2, MUC4, MUC5AC, MUC5B, MVP, MYCBP2, MYEOV, MYF5, MYH1, MYH10, MYH14, MYH3, MYH7B, MYH8, MYL1, MYO18B, MYO1F, MYO3A, MYO3B,
MYO9A, MYOF, MYRIP, NAA80, NACA, NAE1, NAF1, NANOG, NANOS1, NAP1L5, NAPG, NAV2, NBEA, NCKIPSD, NCOA2, NDEL1, NDOR1, NEBL, NEDD8, NEFH, NEK6, NELFCD, NETO1, NEUROD1, NFATC2,
NFE2L3, NFIA, NFIB, NFKB2, NFRKB, NGEF, NHLRC1, NHS, NINJ1, NINL, NISCH, NIT1, NLGN2, NLN, NLRC5, NLRP11, NLRP12, NLRP4, NLRP6, NMD3, NMT1, NNT, NOTCH4, NPAS2, NPEPPS,
NPR2, NPTX2, NR1H2, NRG3, NRXN3, NSRP1, NTNG1, NTRK1, NUP107, NUP205, NUP58, NUP93, NXPH4, NYX, OBSCN, OBSL1, OCIAD1, OCRL, ODAD2, OGFOD2, OGG1, OLFM2, OLFML2B, OR13C5, OR1K1,
OR1L6, OR1S1, OR1S2, OR2AE1, OR2K2, OR4A47, OR4C3, OR4K5, OR51T1, OR5C1, OR5I1, OR5J2, OR5K4, OR7G2, OR9G4, OSGIN2, OSTN, OTOP3, OXCT2, P2RX7, PABIR2, PABPC4, PADI2, PAK6, PAPOLA,
PAPSS2, PARP14, PARP3, PARP4, PATJ, PAXIP1, PBXIP1, PCCB, PCDH7, PCDH9, PCDHA12, PCDHB15, PCDHB2, PCDHB3, PCDHGA3, PCDHGA5, PCED1A, PCED1B, PCLO, PCNT, PCSK7, PDCD1, PDCD11, PDE4C, PDE4DIP,
PDIA2, PDLIM7, PDPN, PDPR, PEAK1, PEX6, PGM1, PHACTR4, PHAX, PHC3, PHF11, PHF6, PHLDB1, PHRF1, PHYHIP, PI4KA, PIAS2, PIAS3, PIBF1, PIF1, PIK3C2A, PIK3CA, PIK3R5, PITRM1, PITX2,
PIWIL4, PKD1, PKD1L2, PKHD1, PKHD1L1, PKP3, PLA2G4D, PLBD2, PLCB1, PLCB4, PLD2, PLEKHA1, PLEKHA5, PLEKHH3, PLIN3, PLP1, PLPBP, PLPP2, PLXNA1, PNPLA5, PODXL, POF1B, POGLUT1, POGLUT3, POLQ,
POLRMT, POP1, POU2F1, POU2F3, PPEF2, PPFIA1, PPFIBP1, PPL, PPM1L, PPM1M, PPP2R2B, PPP2R2C, PPP3R2, PPP4R3B, PPP6R2, PPRC1, PRAMEF1, PRB2, PRDM1, PREB, PRICKLE2, PRIM2, PRIMPOL, PRKD2, PRMT1,
PRNP, PRODH, PRPF38A, PRPF38B, PRPF8, PRR11, PRSS48, PRSS8, PRUNE2, PSMB10, PSMB8, PSMD1, PTEN, PTER, PTGES2, PTGFRN, PTPN11, PTPN13, PTPN14, PTPRF, PTPRM, PTPRS, PUM2, RAB11FIP4, RAB33B,
RAB43, RAB4A, RABEP2, RABL6, RAD50, RAI1, RALGAPA2, RASA3, RASGEF1B, RASSF4, RBM15B, RBM42, RBM46, RBMXL3, RBPJ, RDH16, RDX, REC8, REL, RELCH, RELN, RERE, RFPL1, RFWD3, RFX7,
RGL3, RGS2, RGS20, RGS22, RHBDF1, RHCG, RHOT2, RILP, RIOK1, RIOK3, RIPK2, RIPK4, RIT2, RNF113A, RNF213, RNF214, RNF43, ROCK1, ROR2, RP1L1, RPGR, RPL22, RPRD1B, RPS10, RPS6KA3,
RPS6KA6, RRP1, RTL1, RUNX2, RWDD4, RXRA, S100A16, SACK1C, SACS, SAFB, SALL2, SART3, SBNO1, SCAF11, SCAPER, SCML1, SCN8A, SCN9A, SCNN1A, SCRIB, SDK1, SEC16A, SECISBP2, SEMA3G, SEMA6C,
SEPTIN3, SERPINB9, SESTD1, SETBP1, SETD6, SEZ6, SEZ6L2, SF3B2, SFMBT2, SFRP2, SFSWAP, SGSM2, SH3BP4, SH3D19, SHANK2, SHC1, SHROOM3, SIX6, SLC15A4, SLC16A4, SLC17A1, SLC22A25, SLC22A3, SLC22A4, SLC25A20,
SLC25A36, SLC25A4, SLC26A3, SLC27A6, SLC38A5, SLC4A5, SLC67A2, SLC6A20, SLC7A13, SLC7A8, SLC9B2, SLITRK2, SMAP2, SMARCA1, SMARCAD1, SMARCC2, SNAP47, SNX30, SORBS2, SORCS3, SOX4, SOX5, SPATA31A6, SPATA31F1, SPATA4,
SPATS2, SPG21, SPG7, SPNS1, SPNS3, SPOCK2, SPON1, SPRTN, SPTA1, SPTAN1, SPTB, SRRM4, SRSF1, SSC4D, SSTR1, SSTR3, ST18, ST8SIA3, STAB1, STAB2, STARD7, STC2, STK25, STK36, STOX2,
STRAP, STUB1, SUGP2, SURF6, SVOPL, SYCP2, SYN2, SYNE1, SYNE2, SYNE3, SYT4, TAB3, TADA1, TAF1A, TAP2, TATDN2, TBC1D16, TBC1D24, TBC1D30, TBC1D9, TBX15, TCERG1L, TCF7, TDRD6, TECTA,
TENM2, TFDP1, TFEC, TFR2, TGOLN2, THAP11, THRA, THYN1, TIAL1, TIGD4, TJP3, TLE3, TMEM131, TMEM131L, TMEM132A, TMEM38A, TMEM40, TMEM47, TMEM78, TMPRSS7, TNFSF8, TNPO1, TNRC6A, TNXB, TOX2,
TP53, TP53BP2, TPP1, TPRKB, TPST2, TRAF4, TRAP1, TRAPPC10, TRAPPC8, TRERF1, TRIM22, TRIM37, TRIM41, TRIM42, TRIM47, TRIM55, TRIOBP, TRIP10, TRMT44, TRPC1, TRPC4, TRPM4, TRPM5, TRPM6, TRPM7,
TRPS1, TRPV1, TRRAP, TSSK1B, TSSK6, TSTD2, TTC13, TTC28, TTF1, TTI1, TTK, TTL, TTLL5, TTN, TUBB8, TUBG2, TUBGCP6, TULP4, TYRP1, UBE2I, UBE2J2, UBXN1, UCN, UGCG, ULK2,
ULK3, UNC13A, UNC79, UNC80, UNCX, UPF1, USH2A, USHBP1, USP19, USP36, USP37, USP47, USP5, USP54, UTP20, UTRN, VCAN, VEPH1, VGLL3, VIRMA, VPS13A, VPS13B, VPS13D, VPS37B, VPS50,
VPS53, VRK2, VSIG10L, WBP1, WDFY4, WDR13, WDR24, WDR26, WDR55, WDR62, WDR76, WDR90, WIPF1, WNK2, WWC1, XAGE5, XIRP2, XYLT2, YBX1, YJU2B, YLPM1, ZAP70, ZBED4, ZBTB34, ZBTB45,
ZC3H12A, ZC3H13, ZC3H15, ZC3H18, ZC3H3, ZCCHC7, ZDHHC8, ZDHHC9, ZFC3H1, ZFP42, ZG16, ZKSCAN3, ZMAT1, ZNF142, ZNF185, ZNF207, ZNF221, ZNF223, ZNF24, ZNF252P, ZNF253, ZNF266, ZNF281, ZNF292, ZNF304,
ZNF335, ZNF341, ZNF354C, ZNF365, ZNF384, ZNF385B, ZNF408, ZNF425, ZNF430, ZNF442, ZNF526, ZNF541, ZNF572, ZNF574, ZNF592, ZNF593, ZNF618, ZNF646, ZNF649, ZNF732, ZNF764, ZNF777, ZNF835, ZNF837, ZNF846,
ZNF862, ZNF90, ZNHIT2, ZRSR2, ZRSR2P1, ZSCAN5C, ZZEF1

Set: MFE-296
